# UDP-glucuronate decarboxylase activity

Organism: Homo sapiens
Source: Gene Ontology annotations
Aspect: molecular function
Evidence codes: IBA biological aspect of ancestor; IDA direct assay; IEA electronic annotation

Catalysis of the reaction: H+ + UDP-alpha-D-glucuronate = CO2 + UDP-alpha-D-xylose.

Genes annotated directly (1):
- UXS1 (UDP-glucuronate decarboxylase 1): enables, IDA PMID:22810237; IDA PMID:23072385; IDA PMID:23656592; IDA PMID:25521717; 3 more

Identifier: GO:0048040
Synonyms: UDP-glucuronic acid decarboxylase activity
Parent terms: is a carboxy-lyase activity
